Hyperglycemia
Homo sapiens, Human Phenotype Ontology gene annotations

An increased concentration of glucose in the blood.

Identifier: HP:0003074
Synonyms: High blood glucose; High blood sugar
Parent terms: is a Abnormal blood glucose concentration
Child terms with annotated genes: Postprandial hyperglycemia (9); Impaired fasting glucose (26)

Genes with this phenotype in their diseases (69):
- NEUROD1 (neuronal differentiation 1): MODY (ORPHA:552, frequent)
- BLK (BLK proto-oncogene, Src family tyrosine kinase): MODY (ORPHA:552, frequent)
- RET (ret proto-oncogene): Hereditary pheochromocytoma-paraganglioma (ORPHA:29072, occasional); Sporadic pheochromocytoma/secreting paraganglioma (ORPHA:276621, occasional)
- SDHC (succinate dehydrogenase complex subunit C): Hereditary pheochromocytoma-paraganglioma (ORPHA:29072, occasional)
- VHL (von Hippel-Lindau tumor suppressor): Hereditary pheochromocytoma-paraganglioma (ORPHA:29072, occasional); Sporadic pheochromocytoma/secreting paraganglioma (ORPHA:276621, occasional)
- PPARG (peroxisome proliferator activated receptor gamma): PPARG-related familial partial lipodystrophy (OMIM:604367, 2/3)
- BBS9 (Bardet-Biedl syndrome 9): Bardet-Biedl syndrome 9 (OMIM:615986, 1/1)
- RIMS2 (regulating synaptic membrane exocytosis 2): cone-rod synaptic disorder syndrome, congenital nonprogressive (OMIM:618970, 3/4)
- ARMC5 (armadillo repeat containing 5): ACTH-independent macronodular adrenal hyperplasia 2 (OMIM:615954)
- ZFP57 (ZFP57 zinc finger protein): diabetes mellitus, transient neonatal, 1 (OMIM:601410); Transient neonatal diabetes mellitus (ORPHA:99886, very frequent)
- PIK3R1 (phosphoinositide-3-kinase regulatory subunit 1): SHORT syndrome (OMIM:269880)
- PCYT1A (phosphate cytidylyltransferase 1A, choline): Congenital Generalized Lipodystrophy Type 5 (OMIM:620680, 2/2)
- ADRA2A (adrenoceptor alpha 2A): lipodystrophy, familial partial, type 8 (OMIM:620679, 3/3)
- INS (insulin): MODY (ORPHA:552, frequent); maturity-onset diabetes of the young type 10 (OMIM:613370); hyperproinsulinemia (OMIM:616214, occasional); 2 more
- GATA6 (GATA binding protein 6): heart defects, congenital, and other congenital anomalies (OMIM:600001)
- WRN (WRN RecQ like helicase): Werner syndrome (OMIM:277700, 2/2)
- GLI3 (GLI family zinc finger 3): Greig cephalopolysyndactyly syndrome (OMIM:175700, occasional)
- NOTCH3 (notch receptor 3): familial partial lipodystrophy type 1 (OMIM:608600)
- BCS1L (BCS1 ubiquinol-cytochrome c reductase complex chaperone): mitochondrial complex III deficiency nuclear type 1 (OMIM:124000, 1/2)
- KLF11 (KLF transcription factor 11): MODY (ORPHA:552, frequent)
- SH2B1 (SH2B adaptor protein 1): Severe early-onset obesity-insulin resistance syndrome due to SH2B1 deficiency (ORPHA:329249)
- ABCC8 (ATP binding cassette subfamily C member 8): MODY (ORPHA:552, frequent); DEND syndrome (ORPHA:79134, obligate); Isolated permanent neonatal diabetes mellitus (ORPHA:99885, very frequent); 2 more
- EPAS1 (endothelial PAS domain protein 1): Sporadic pheochromocytoma/secreting paraganglioma (ORPHA:276621, occasional)
- PLAAT3 (phospholipase A and acyltransferase 3): lipodystrophy, familial partial, type 9 (OMIM:620683, 7/7)
- DYRK1B (dual specificity tyrosine phosphorylation regulated kinase 1B): abdominal obesity-metabolic syndrome 3 (OMIM:615812, 5/27)
- FH (fumarate hydratase): Hereditary pheochromocytoma-paraganglioma (ORPHA:29072, occasional)
- HNF1A (HNF1 homeobox A): maturity-onset diabetes of the young type 3 (OMIM:600496); MODY (ORPHA:552, frequent); type 1 diabetes mellitus 1 (OMIM:222100)
- SLC25A11 (solute carrier family 25 member 11): Hereditary pheochromocytoma-paraganglioma (ORPHA:29072, occasional)
- HYMAI (hydatidiform mole associated and imprinted): diabetes mellitus, transient neonatal, 1 (OMIM:601410); Transient neonatal diabetes mellitus (ORPHA:99886, very frequent)
- DNMT3A (DNA methyltransferase 3 alpha): Sporadic pheochromocytoma/secreting paraganglioma (ORPHA:276621, occasional)
- APPL1 (adaptor protein, phosphotyrosine interacting with PH domain and leucine zipper 1): MODY (ORPHA:552, frequent)
- NF1 (neurofibromin 1): Hereditary pheochromocytoma-paraganglioma (ORPHA:29072, occasional)
- ZMPSTE24 (zinc metallopeptidase STE24): mandibuloacral dysplasia with type B lipodystrophy (OMIM:608612)
- IL6 (interleukin 6): type 1 diabetes mellitus 1 (OMIM:222100)
- TFG (trafficking from ER to golgi regulator): hereditary motor and sensory neuropathy, Okinawa type (OMIM:604484, 4/13)
- INSR (insulin receptor): Rabson-Mendenhall syndrome (OMIM:262190); Donohue syndrome (OMIM:246200)
- SDHB (succinate dehydrogenase complex iron sulfur subunit B): Hereditary pheochromocytoma-paraganglioma (ORPHA:29072, occasional); Sporadic pheochromocytoma/secreting paraganglioma (ORPHA:276621, occasional)
- AFF4 (ALF transcription elongation factor 4): Cognitive impairment-coarse facies-heart defects-obesity-pulmonary involvement-short stature-skeletal dysplasia syndrome (ORPHA:444077, occasional)
- PAX4 (paired box 4): MODY (ORPHA:552, frequent); maturity-onset diabetes of the young type 9 (OMIM:612225, 1/1)
- STAT3 (signal transducer and activator of transcription 3): Isolated permanent neonatal diabetes mellitus (ORPHA:99885, very frequent)
- KHK (ketohexokinase): Essential fructosuria (ORPHA:2056)
- KCNJ11 (potassium inwardly rectifying channel subfamily J member 11): MODY (ORPHA:552, frequent); diabetes mellitus, transient neonatal, 3 (OMIM:610582, 4/4); maturity-onset diabetes of the young type 13 (OMIM:616329, 1/4); 4 more
- TMEM127 (transmembrane protein 127): Hereditary pheochromocytoma-paraganglioma (ORPHA:29072, occasional)
- CYC1 (cytochrome c1): mitochondrial complex III deficiency nuclear type 6 (OMIM:615453, 2/2)
- NEUROG3 (neurogenin 3): congenital malabsorptive diarrhea 4 (OMIM:610370, 2/3)
- CEL (carboxyl ester lipase): MODY (ORPHA:552, frequent); maturity-onset diabetes of the young type 8 (OMIM:609812)
- BMP6 (bone morphogenetic protein 6): Symptomatic form of HFE-related hemochromatosis (ORPHA:465508, frequent)
- MAX (MYC associated transcriptional regulator X): Hereditary pheochromocytoma-paraganglioma (ORPHA:29072, occasional)
- ALMS1 (ALMS1 centrosome and basal body associated protein): Alstrom syndrome (OMIM:203800, 1/1)
- LMNA (lamin A/C): familial partial lipodystrophy, Dunnigan type (OMIM:151660, 8/9); Atypical Werner syndrome (ORPHA:79474, very frequent)
- SDHAF2 (succinate dehydrogenase complex assembly factor 2): Hereditary pheochromocytoma-paraganglioma (ORPHA:29072, occasional)
- SLC5A2 (solute carrier family 5 member 2): Familial renal glucosuria (ORPHA:69076)
- SDHA (succinate dehydrogenase complex flavoprotein subunit A): Hereditary pheochromocytoma-paraganglioma (ORPHA:29072, occasional)
- HFE (homeostatic iron regulator): Symptomatic form of HFE-related hemochromatosis (ORPHA:465508, frequent)
- MDH2 (malate dehydrogenase 2): Hereditary pheochromocytoma-paraganglioma (ORPHA:29072, occasional)
- PLAGL1 (PLAG1 like zinc finger 1): diabetes mellitus, transient neonatal, 1 (OMIM:601410); Transient neonatal diabetes mellitus (ORPHA:99886, very frequent)
- PDX1 (pancreatic and duodenal homeobox 1): MODY (ORPHA:552, frequent); Isolated permanent neonatal diabetes mellitus (ORPHA:99885, very frequent)
- DLST (dihydrolipoamide S-succinyltransferase): Hereditary pheochromocytoma-paraganglioma (ORPHA:29072, occasional)
- PRORP (protein only RNase P catalytic subunit): combined oxidative phosphorylation deficiency 54 (OMIM:619737, 1/8)
- PTF1A (pancreas associated transcription factor 1a): permanent neonatal diabetes mellitus-pancreatic and cerebellar agenesis syndrome (OMIM:609069, 1/1)
- RFX6 (regulatory factor X6): hypoplastic pancreas-intestinal atresia-hypoplastic gallbalder syndrome (OMIM:615710)
- GCK (glucokinase): MODY (ORPHA:552, frequent); Isolated permanent neonatal diabetes mellitus (ORPHA:99885, very frequent); permanent neonatal diabetes mellitus 1 (OMIM:606176)
- GCSH (glycine cleavage system protein H): multiple mitochondrial dysfunctions syndrome 7 (OMIM:620423, 5/5)
- LRPPRC (leucine rich pentatricopeptide repeat containing): congenital lactic acidosis, Saguenay-Lac-Saint-Jean type (OMIM:220111)
- ACAT1 (acetyl-CoA acetyltransferase 1): Beta-ketothiolase deficiency (ORPHA:134, occasional)
- NARS2 (asparaginyl-tRNA synthetase 2, mitochondrial): DEND syndrome (ORPHA:79134, obligate)
- HNF4A (hepatocyte nuclear factor 4 alpha): MODY (ORPHA:552, frequent)
- KIF1B (kinesin family member 1B): Hereditary pheochromocytoma-paraganglioma (ORPHA:29072, occasional)
- SDHD (succinate dehydrogenase complex subunit D): Hereditary pheochromocytoma-paraganglioma (ORPHA:29072, occasional); Sporadic pheochromocytoma/secreting paraganglioma (ORPHA:276621, occasional)

Genes in whose patients this phenotype was looked for and not seen (2):
- ENPP1 (ectonucleotide pyrophosphatase/phosphodiesterase 1): hypopigmentation-punctate palmoplantar keratoderma syndrome (OMIM:615522, 0/4)
- LMNA : mandibuloacral dysplasia with type A lipodystrophy (OMIM:248370, 0/9)

Further genes annotated to more specific terms (33):
ARL6, BBIP1, BBS1, BBS10, BBS12, BBS2, BBS4, BBS5, BBS7, CACNA1S, CEP19, CEP290, CFAP418, GABRA3, GYS2, IFT172, IFT27, IFT74, KCNE3, KCNJ18, LZTFL1, MKKS, MKS1, NPHP1, SCAPER,
SCLT1, SCN4A, SDCCAG8, SHPK, SLC2A2, TRIM32, TTC8, WDPCP
